PMC6065472 F7
Homo sapiens, Enrichr library PFOCR Pathways 2023

Study: PMC6065472
Set type: genes read from a pathway figure of a published paper
Resource: https://pfocr.wikipathways.org/

Genes (37):
AR ATF2 BAD BTC CAT CBL CD14 CRK DAXX ECSIT EGF EGFR ERBB2 ERBB3 ERBB4 FAS FLNA GRB2 HBEGF JUND MAX MEF2C MKKS MOS MTOR
MYC NF1 NLK NRG1 NRG2 NRG3 NRG4 SHE TAB1 TAB2 TNF TRAF2
